Gene list: combined t cell and b cell immunodeficiency
Species: Homo sapiens
Database: Harmonizome dataset DISEASES Curated Gene-Disease Association Evidence Scores
Description: A primary immunodeficiency disease that involves multiple components of the immune system, including both humoral immunity and cell-mediated immunity. (Human Disease Ontology, DOID_628)
Set type: disease
Association: gene-disease associations by integrating evidence from manual literature curation
Measurement: association by literature curation

Genes (15):
CD40LG, IKBKB, RFX5, CIITA, PNP, IL2RG, RFXANK, PTPRC, JAK3, CD3D, ZAP70, RAG2, RAG1, IL7R, ADA
